Organism: Rattus norvegicus
Source: Rat Genome Database disease ontology annotations
Evidence codes: ISO sequence orthology

Genes annotated directly (6):
- Arhgef6 (Rac/Cdc42 guanine nucleotide exchange factor 6): ISO from ClinVar PMID:25741868
- Eif2b1 (eukaryotic translation initiation factor 2B subunit alpha): ISO from OMIM; ISO from ClinVar PMID:11835386
- Eif2b2 (eukaryotic translation initiation factor 2B subunit beta): ISO from ClinVar PMID:21307862
- Eif2b3 (eukaryotic translation initiation factor 2B subunit gamma): ISO from ClinVar PMID:16807905
- Eif2b4 (eukaryotic translation initiation factor 2B subunit delta): ISO from ClinVar PMID:15054402
- Eif2b5 (eukaryotic translation initiation factor 2B subunit epsilon): ISO from ClinVar PMID:11704758

Disease: leukoencephalopathy with vanishing white matter 1
A leukoencephalopathy with vanishing white matter that has material basis in homozygous or compound heterozygous mutation in the EIF2B1 gene on chromosome 12q24.
Identifier: DOID:0070374
Synonyms: EIF2B1-RELATED CONDITION; VWM1
Parent terms: is a leukoencephalopathy with vanishing white matter
